Phenotype: abnormal thymus corticomedullary boundary morphology
Species: Mus musculus
Database: Mouse Genome Informatics, Mammalian Phenotype annotations of single-gene genotypes
Description: any structural anomaly of the dense region demarcating the thymus medulla from the surrounding cortex that is characterized by numerous blood vessels (predominantly arterioles) with some perivascular connective tissue, mature and immature T lymphocytes, dendritic cells, variable numbers of perivascular B-lymphocytes and plasma cells; site of entry of bone marrow stem cells and exit of mature, functional T cells
Identifier: MP:0009543
Synonyms: abnormal thymic corticomedullary boundary morphology; abnormal thymus CMZ morphology; abnormal thymus cortico-medullary boundary; abnormal thymus cortico-medullary junction; abnormal thymus cortico-medullary zone; abnormal thymus corticomedullary zone morphology
Parent terms: is a abnormal thymus lobule morphology
Child terms with annotated genes: absent thymus corticomedullary boundary (6)

Genes whose perturbation gives this phenotype (12):
- Ctsl (cathepsin L): Ctsl<nkt>/Ctsl<nkt> PMID:15905545
- Jak3 (Janus kinase 3): Jak3<tm1Tks>/Jak3<tm1Tks> PMID:8777722
- Lama2 (laminin, alpha 2): Lama2<tm1Stk>/Lama2<tm1Stk> PMID:10792494
- Map3k14 (mitogen-activated protein kinase kinase kinase 14): Map3k14<aly>/Map3k14<aly> PMID:14764671
- Ncaph2 (non-SMC condensin II complex, subunit H2): Ncaph2<nes>/Ncaph2<nes> PMID:17640884
- Nfkb2 (nuclear factor of kappa light polypeptide gene enhancer in B cells 2, p49/p100): Nfkb2<tm1Brv>/Nfkb2<tm1Brv> PMID:9314550
- Pip (prolactin induced protein): Pip<tm1Myal>/Pip<tm1Myal> PMID:20052012
- Prkdc (protein kinase, DNA activated, catalytic polypeptide): Prkdc<scid>/Prkdc<scid> PMID:7995938; Prkdc<tm1Get>/Prkdc<tm1Get> PMID:9768755
- Rassf5 (Ras association (RalGDS/AF-6) domain family member 5): Rassf5<tm1Kina>/Rassf5<tm1Kina> PMID:15361866
- Recql4 (RecQ protein-like 4): Recql4<tm1Abe>/Recql4<tm1Abe> PMID:12915449
- Runx1 (runt related transcription factor 1): Runx1<tm1Yg>/Runx1<tm1Yg> PMID:17626615
- Zmpste24 (zinc metallopeptidase, STE24): Zmpste24<tm1Otin>/Zmpste24<tm1Otin> PMID:11923874

Further genes annotated to more specific terms (4):
Socs1, Bcl11b, Cacnb4, Lrrc8a
